# bisphenol

Organism: Homo sapiens
Source: Harmonizome dataset GeneRIF Biological Term Annotations
Set type: biological term
Association: gene-biological term associations from literature-supported statements describing functions of genes
Measurement: association by literature curation

Genes (12):
- MIR146A (microRNA 146a)
- LEP (leptin)
- ESRRG (estrogen related receptor gamma)
- TOP2A (DNA topoisomerase II alpha)
- TNF (tumor necrosis factor)
- UGT2B15 (UDP glucuronosyltransferase family 2 member B15)
- ESR2 (estrogen receptor 2)
- NR1I2 (nuclear receptor subfamily 1 group I member 2)
- TERT (telomerase reverse transcriptase)
- UGT1A (UDP glucuronosyltransferase family 1 member A complex locus)
- AR (androgen receptor)
- LOX (lysyl oxidase)
